Organism: Mus musculus
Source: MSigDB 2026.2.Mm, GO biological process

Members (11):
- Kcnk2 (potassium channel, subfamily K, member 2)
- Rab3a (RAB3A, member RAS oncogene family)
- Mecp2 (methyl CpG binding protein 2)
- Gabrb3 (GABRB3, gamma-aminobutyric acid type A receptor subunit beta 3)
- Kcnk4 (potassium channel, subfamily K, member 4)
- Tmem87a (transmembrane protein 87A)
- P2rx4 (purinergic receptor P2X, ligand-gated ion channel 4)
- Shank3 (SH3 and multiple ankyrin repeat domains 3)
- Cacnb3 (calcium channel, voltage-dependent, beta 3 subunit)
- Kcna1 (potassium voltage-gated channel, shaker-related subfamily, member 1)
- Tshz3 (teashirt zinc finger family member 3)

Gene list: GOBP_SENSORY_PERCEPTION_OF_TOUCH
sensory perception of touch
Exact source: GO:0050975
